Organism: Homo sapiens
Source: Harmonizome dataset Pathway Commons Protein-Protein Interactions
Set type: interacting protein
Association: protein-protein associations from low-throughput or high-throughput protein-protein interaction data
Measurement: association by data aggregation

Genes (1):
- COPS5 (COP9 signalosome subunit 5)

Gene set: MNX1
motor neuron and pancreas homeobox 1. This gene encodes a nuclear protein, which contains a homeobox domain and is a transcription factor. Mutations in this gene result in Currarino syndrome, an autosomic dominant congenital malformation. Alternatively spliced transcript variants encoding different isoforms have been found for this gene. [provided by RefSeq, Sep 2009] (NCBI Entrez Gene Database, 3110)
Link: http://www.ncbi.nlm.nih.gov/gene/3110
